Set: PMC4388387-pone.0122333.s001.xls-MDA-MB-468 WTG Up 24h-Unnamed 1
Species: Homo sapiens
Database: Enrichr library Rummagene signatures
Study: PMC4388387
Set type: gene sets mined from supplementary tables of open-access papers
Resource: https://rummagene.com/

Labelled up (25):
- SLC39A2 (solute carrier family 39 member 2)
- APCDD1 (APC down-regulated 1)
- SLC2A14 (solute carrier family 2 member 14)
- LGR6 (leucine rich repeat containing G protein-coupled receptor 6)
- UNC5B (unc-5 netrin receptor B)
- IGFL2 (IGF like family member 2)
- RGCC (regulator of cell cycle)
- AGR2 (anterior gradient 2, protein disulphide isomerase family member)
- KRTAP3-1 (keratin associated protein 3-1)
- CLDN11 (claudin 11)
- MAP2 (microtubule associated protein 2)
- SLC2A3 (solute carrier family 2 member 3)
- AQP3 (aquaporin 3 (Gill blood group))
- SNTB1 (syntrophin beta 1)
- OLFML3 (olfactomedin like 3)
- MMP7 (matrix metallopeptidase 7)
- DDIT4L (DNA damage inducible transcript 4 like)
- DIRAS2 (DIRAS family GTPase 2)
- VSNL1 (visinin like 1)
- IGFL3 (IGF like family member 3)
- IGFL4 (IGF like family member 4)
- FAM171B (family with sequence similarity 171 member B)
- SNCAIP (synuclein alpha interacting protein)
- KIF26B (kinesin family member 26B)
- SCEL (sciellin)
